regulation of cardiac muscle cell contraction (GO:0086004)
Mus musculus, miEAA, GO Annotations indirect mature

microRNAs (37):
mmu-miR-101b-3p, mmu-miR-199a-5p, mmu-miR-511-5p, mmu-miR-1a-3p, mmu-miR-340-5p, mmu-miR-669g, mmu-miR-541-5p, mmu-miR-344e-3p, mmu-miR-5128, mmu-miR-343, mmu-miR-301b-3p, mmu-miR-129-5p, mmu-miR-324-3p, mmu-miR-3074-2-3p, mmu-miR-15a-5p, mmu-miR-33-5p, mmu-miR-34b-5p, mmu-miR-741-3p, mmu-miR-712-5p, mmu-miR-466k, mmu-miR-466i-5p, mmu-miR-466d-5p, mmu-miR-466l-5p, mmu-miR-9-5p, mmu-miR-223-3p,
mmu-miR-344d-3p, mmu-miR-133a-3p, mmu-miR-3473c, mmu-miR-1954, mmu-miR-26a-5p, mmu-miR-425-5p, mmu-miR-24-3p, mmu-miR-488-3p, mmu-miR-410-3p, mmu-miR-323-3p, mmu-miR-149-5p, mmu-miR-669b-5p
